Organism: Homo sapiens
Source: Rat Genome Database disease ontology annotations
Evidence codes: EXP inferred from experiment; IAGP association of genotype and phenotype; IEP expression pattern; ISO sequence orthology

Genes annotated directly (73):
- MFN1 (mitofusin 1): ISO PMID:27984195
- ABCG8 (ATP binding cassette subfamily G member 8): IAGP from ClinVar PMID:11099417
- DSP (desmoplakin): IAGP from ClinVar PMID:21606396
- LRP1 (LDL receptor related protein 1): EXP from CTD PMID:21666692
- PPOX (protoporphyrinogen oxidase): IAGP from ClinVar PMID:25741868
- SPG7 (SPG7 matrix AAA peptidase subunit, paraplegin): IAGP from ClinVar PMID:16534102
- PMM2 (phosphomannomutase 2): IAGP from ClinVar PMID:10386614
- ATP1A2 (ATPase Na+/K+ transporting subunit alpha 2): IAGP from ClinVar PMID:16344534; IAGP from ClinVar PMID:25741868
- MYH3 (myosin heavy chain 3): IAGP from ClinVar PMID:16642020
- ACTG1 (actin gamma 1): IAGP from ClinVar PMID:25741868
- SCN5A (sodium voltage-gated channel alpha subunit 5): IAGP from ClinVar PMID:11804990
- PDGFRB (platelet derived growth factor receptor beta): IAGP from ClinVar PMID:28492532
- NF1 (neurofibromin 1): IAGP from ClinVar PMID:10712197
- TNF (tumor necrosis factor): IAGP from ClinVar PMID:25741868 | susceptibility, IAGP from OMIM
- KCNK18 (potassium two pore domain channel subfamily K member 18): IAGP from ClinVar; IAGP from ClinVar PMID:20871611; IAGP from ClinVar PMID:25741868; 1 more | susceptibility, IAGP from OMIM
- ARID1A (AT-rich interaction domain 1A): IAGP from ClinVar PMID:25741868
- HTR1F (5-hydroxytryptamine receptor 1F): EXP from CTD PMID:35115687
- PHACTR1 (phosphatase and actin regulator 1): IAGP PMID:27066539; IAGP PMID:28957430
- KCNC1 (potassium voltage-gated channel subfamily C member 1): IAGP from ClinVar PMID:25401298
- TGFBR2 (transforming growth factor beta receptor 2): EXP from CTD PMID:16885183
- MYH6 (myosin heavy chain 6): IAGP from ClinVar PMID:15998695
- EDNRA (endothelin receptor type A): IAGP from ClinVar; IAGP from OMIM; IAGP PMID:11376172; 2 more
- CTC1 (CST telomere replication complex component 1): IAGP from ClinVar PMID:22267198
- SUGCT (succinyl-CoA:glutarate-CoA transferase): EXP from CTD PMID:23793025
- MTHFR (methylenetetrahydrofolate reductase): susceptibility, IAGP PMID:21635773
- KCNMA1 (potassium calcium-activated channel subfamily M alpha 1): IAGP from ClinVar PMID:28492532
- CACNA1A (calcium voltage-gated channel subunit alpha1 A): IAGP from ClinVar PMID:10024348; IAGP from ClinVar PMID:18597946; IAGP from ClinVar PMID:18940563; 3 more
- TRPV1 (transient receptor potential cation channel subfamily V member 1): IAGP PMID:22162417
- NEXMIF (neurite extension and migration factor): IAGP from ClinVar PMID:25741868
- NOS3 (nitric oxide synthase 3): IAGP PMID:16123422
- HTR2A (5-hydroxytryptamine receptor 2A): EXP from CTD PMID:12482207
- ACVRL1 (activin A receptor like type 1): IAGP from ClinVar PMID:10767348
- TSC2 (TSC complex subunit 2): IAGP from ClinVar PMID:18792920
- HNRNPU (heterogeneous nuclear ribonucleoprotein U): IAGP from ClinVar PMID:22678713
- DYSF (dysferlin): IAGP from ClinVar PMID:19084402
- SMARCAL1 (SNF2 related chromatin remodeling annealing helicase 1): IAGP from ClinVar PMID:11799392
- SNIP1 (Smad nuclear interacting protein 1): IAGP from ClinVar PMID:25741868
- ATRX (ATRX chromatin remodeler): IAGP from ClinVar PMID:23352163
- RELN (reelin): IAGP from ClinVar PMID:25741868
- ESR1 (estrogen receptor 1): EXP from CTD PMID:15133719; IAGP from OMIM; IAGP from ClinVar PMID:25741868
- CRYBA1 (crystallin beta A1): IAGP from ClinVar PMID:11006214
- KCND3 (potassium voltage-gated channel subfamily D member 3): IAGP from ClinVar PMID:25741868
- STIM1 (stromal interaction molecule 1): IAGP from ClinVar PMID:25741868
- MT-ND1 (mitochondrially encoded NADH dehydrogenase 1): IAGP from ClinVar PMID:15466014; IAGP from ClinVar PMID:21144833
- SPOP (speckle type BTB/POZ protein): IAGP from ClinVar PMID:25741868
- HTR7 (5-hydroxytryptamine receptor 7): ISO PMID:20236348
- SLC2A1 (solute carrier family 2 member 1): IAGP from ClinVar PMID:21555602; IAGP from ClinVar PMID:25741868
- QRICH1 (glutamine rich 1): IAGP from ClinVar PMID:25741868
- TRPM8 (transient receptor potential cation channel subfamily M member 8): EXP from CTD PMID:21666692
- PMPCA (peptidase, mitochondrial processing subunit alpha): IAGP from ClinVar PMID:26657514
- SLC25A46 (solute carrier family 25 member 46): IAGP from ClinVar PMID:25741868
- FRMD5 (FERM domain containing 5): IAGP from ClinVar PMID:25741868
- ALPL (alkaline phosphatase, biomineralization associated): IAGP from ClinVar PMID:25741868
- EHMT1 (euchromatic histone lysine methyltransferase 1): IAGP from ClinVar PMID:25741868
- CALCA (calcitonin related polypeptide alpha): EXP from CTD PMID:12574409; IAGP PMID:20959432 | treatment, ISO PMID:32522232
- PYCR1 (pyrroline-5-carboxylate reductase 1): IAGP from ClinVar PMID:19576563
- CLCN1 (chloride voltage-gated channel 1): IAGP from ClinVar PMID:10737121
- PDE3A (phosphodiesterase 3A): IAGP from ClinVar PMID:25961942
- FOS (Fos proto-oncogene, AP-1 transcription factor subunit): treatment, ISO PMID:32522232
- ZFYVE26 (zinc finger FYVE-type containing 26): IAGP from ClinVar PMID:18394578
- DNAH1 (dynein axonemal heavy chain 1): IAGP from ClinVar PMID:25741868
- NOTCH3 (notch receptor 3): IAGP from ClinVar PMID:20301673; IAGP from ClinVar PMID:25741868; IAGP from ClinVar PMID:32581362
- TNFRSF13B (TNF receptor superfamily member 13B): IAGP from ClinVar PMID:16007086
- TBC1D24 (TBC1 domain family member 24): IAGP from ClinVar PMID:24033266
- EIF2B5 (eukaryotic translation initiation factor 2B subunit epsilon): IAGP from ClinVar PMID:25989649
- PPP2R5D (protein phosphatase 2 regulatory subunit B'delta): IAGP from ClinVar PMID:19344873
- CALCB (calcitonin related polypeptide beta): EXP from CTD PMID:35115687
- GATA2 (GATA binding protein 2): IAGP from ClinVar PMID:21670465
- PRDM16 (PR/SET domain 16): EXP from CTD PMID:21666692
- NPPB (natriuretic peptide B): IEP PMID:22165670
- CHD7 (chromodomain helicase DNA binding protein 7): IAGP from ClinVar PMID:16400610
- CD40LG (CD40 ligand): IEP PMID:21331754
- FHL5 (four and a half LIM domains 5): EXP from CTD PMID:23793025

Genes annotated directly: IAGP from ClinVar (9):
- TRRAP (transformation/transcription domain associated protein)
- AFF2 (ALF transcription elongation factor 2)
- DYRK1A (dual specificity tyrosine phosphorylation regulated kinase 1A)
- GATA3 (GATA binding protein 3)
- SLC20A2 (solute carrier family 20 member 2)
- ANKRD11 (ankyrin repeat domain 11)
- DSCAM (DS cell adhesion molecule)
- CC2D1A (coiled-coil and C2 domain containing 1A)
- BRWD3 (bromodomain and WD repeat domain containing 3)

Shown not to apply (2):
- CALCA : no association, IAGP PMID:21195698
- MAOA (monoamine oxidase A): no association, IAGP PMID:15088153

Further genes annotated to more specific terms (22):
- SDHD (succinate dehydrogenase complex subunit D)
- DBH (dopamine beta-hydroxylase)
- DRD2 (dopamine receptor D2)
- WDR45 (WD repeat domain 45)
- DGUOK (deoxyguanosine kinase)
- S100B (S100 calcium binding protein B)
- SLC25A42 (solute carrier family 25 member 42)
- SCN1A (sodium voltage-gated channel alpha subunit 1)
- TAC1 (tachykinin precursor 1)
- LDLR (low density lipoprotein receptor)
- ALPK1 (alpha kinase 1)
- ASTN2 (astrotactin 2)
- ORAI1 (ORAI calcium release-activated calcium modulator 1)
- IGHMBP2 (immunoglobulin mu DNA binding protein 2)
- TRPV3 (transient receptor potential cation channel subfamily V member 3)
- AFG2A (AAA ATPase AFG2A)
- MEF2D (myocyte enhancer factor 2D)
- TGFB2 (transforming growth factor beta 2)
- MT-TH (mitochondrially encoded tRNA histidine)
- ENO2 (enolase 2)
- HMOX2 (heme oxygenase 2)
- MPPED2 (metallophosphoesterase domain containing 2)

Disease: migraine
A brain disease that is characterized by moderate to severe headaches, nausea, extreme sensitivity to light and sound and intense unilaterial throbbing or pulsing.
Identifier: DOID:6364
Synonyms: abdominal migraine; abdominal migraines; acute confusional migraine; acute confusional migraines; cervical migraine syndrome; cervical migraine syndromes
Parent terms: is a Primary Headache Disorders
Child terms with annotated genes: Stormorken syndrome (2); migraine with aura (16); migraine without aura (15); Familial Basilar Migraine (1); Retinal Dystrophy, Optic Nerve Edema, Splenomegaly, Anhidrosis, and Migraine Headache Syndrome (1)
